Organism: Mus musculus
Source: Alliance of Genome Resources disease annotations
Evidence codes: IEA electronic annotation

Associated genes (1):
- Ngly1 (N-glycanase 1): implicated via orthology, IEA based on NGLY1 (Hsa), Ngly1 (Rno), PNG1 (Sce), Pngl (Dme)

Disease: congenital disorder of deglycosylation 1
A carbohydrate metabolic disorder that is characterized by global developmental delay, hypotonia, abnormal involuntary movements, and alacrima or poor tear production and that has material basis in homozygous or compound heterozygous mutation in the NGLY1 gene on chromosome 3p24.
Identifier: DOID:0060728
Synonyms: CDDG; CDDG1; deficiency of N-glycanase 1; NGLY1-CDDG; NGLY1-deficiency; NGLY1-related condition
Parent terms: is a autosomal recessive disease; is a congenital disorder of deglycosylation
